Organism: Homo sapiens
Source: Enrichr library Jensen DISEASES
Set type: genes associated with a disease
Resource: http://diseases.jensenlab.org/

Genes (14):
SIDT1, TNNI3, PIK3C2A, MYOD1, NEU1, CPE, PLA2G2A, TNNT2, RBM12, PRF1, TMC4, DMD, SRL, MB

Set: Gas gangrene
